GO term: cluster of actin-based cell projections
Species: Bos taurus
Database: Gene Ontology annotations
Description: A cell part consisting of multiple, closely packed actin-based cell projections.
Identifier: GO:0098862
Parent terms: is a cellular anatomical structure
Child terms with annotated genes: brush border (56); stereocilium bundle (54)
Aspect: cellular component
Evidence codes: IEA electronic annotation

Genes annotated directly (1):
- ESPN (espin): located in, IEA

Further genes annotated to more specific terms (104):
RIPOR2, DCDC2, ENPEP, BBS2, ESPNL, ABCG2, ADGRV1, ADD3, PDZK1, RHOC, DNM1L, ACTN3, A0AAF6YHR7, LRP2, PTPRQ, CAPZB, DIAPH3, GRXCR1, NHERF1, MYO3B, ACTB, USH1C, MYL12B, IDO1, PCDH15,
MYO6, PDZD7, MORN4, STX4, CORO2A, SLC6A19, TWF2, EPS8, CLIC5, MYO3A, PRKCI, SLC20A2, CLRN1, SLC75A1, ATP8B1, MYO7B, SOAT2, HOMER2, MME, B4GALT1, DRD5, EPS8L2, TMC2, RAC1, MKKS,
STRC, TSPEAR, RSPH9, CIB2, TMC1, MYO1C, TRPA1, SLC3A1, FLII, CLTRN, PLD2, F6QSX2, TPRN, RALGDS, AQP1, IFT20, SLC2A2, PAFAH1B1, LIMA1, E1BHC0, OSBPL2, CDC14A, SLC7A11, GNA12, USH2A,
LCTL, LOXHD1, PKHD1L1, CUBN, CYBRD1, CD36, SLC28A3, WHRN, TRPM6, FCHSD2, MPP1, SLC34A2, SLC7A9, MYL6, FSCN2, ATP6V0A4, NHERF4, SLC34A3, MYO1D, RDX, GNA13, SLC17A4, ELMOD3, MYH14, MYO7A,
MYO1A, PLS1, SLC9A3, PJVK
